# DEK

Organism: Homo sapiens
Source: miEAA, miRTarBase mature

microRNAs (63):
hsa-miR-3617-3p, hsa-miR-548x-5p, hsa-miR-6853-3p, hsa-miR-4712-5p, hsa-miR-607, hsa-miR-1288-5p, hsa-miR-6739-3p, hsa-miR-96-5p, hsa-miR-5100, hsa-miR-4273, hsa-miR-138-5p, hsa-miR-4299, hsa-miR-3074-3p, hsa-miR-548g-5p, hsa-miR-138-1-3p, hsa-miR-567, hsa-miR-770-5p, hsa-miR-4677-5p, hsa-miR-4729, hsa-miR-584-3p, hsa-miR-145-5p, hsa-miR-6083, hsa-miR-579-3p, hsa-miR-592, hsa-miR-4742-3p,
hsa-miR-4277, hsa-miR-4753-3p, hsa-miR-605-5p, hsa-miR-133a-5p, hsa-miR-215-5p, hsa-miR-545-5p, hsa-miR-200a-3p, hsa-miR-7156-5p, hsa-miR-7157-5p, hsa-miR-4762-5p, hsa-miR-192-5p, hsa-miR-664b-3p, hsa-miR-633, hsa-miR-4310, hsa-miR-5696, hsa-miR-297, hsa-miR-3924, hsa-miR-7161-3p, hsa-miR-676-5p, hsa-miR-6809-3p, hsa-miR-4699-3p, hsa-miR-4774-5p, hsa-miR-6131, hsa-miR-5195-3p, hsa-miR-216b-5p,
hsa-miR-155-5p, hsa-miR-3671, hsa-miR-4693-5p, hsa-miR-130b-5p, hsa-miR-548aj-5p, hsa-miR-186-5p, hsa-miR-8076, hsa-miR-374b-5p, hsa-miR-375-3p, hsa-miR-548f-5p, hsa-miR-3180-5p, hsa-miR-551b-5p, hsa-miR-1183
